cGMP biosynthetic process
Macaca mulatta, Gene Ontology annotations

The chemical reactions and pathways resulting in the formation of cyclic GMP, guanosine 3',5'-phosphate.

Identifier: GO:0006182
Synonyms: cGMP anabolism; cGMP biosynthesis; cGMP formation; cGMP synthesis
Parent terms: is a purine ribonucleotide biosynthetic process; is a cyclic nucleotide biosynthetic process; is a cGMP metabolic process
Aspect: biological process
Evidence codes: IBA biological aspect of ancestor; IEA electronic annotation

Genes annotated directly (6):
- GUCY1A1 (guanylate cyclase 1 soluble subunit alpha 1): involved in, IBA; IEA
- GUCY1A2 (guanylate cyclase 1 soluble subunit alpha 2): involved in, IEA
- GUCY1B1 (guanylate cyclase 1 soluble subunit beta 1): involved in, IBA; IEA
- NPPA (natriuretic peptide A): involved in, IBA
- NPPB (natriuretic peptide B): involved in, IBA
- NPPC (natriuretic peptide C): involved in, IBA

Genes annotated directly: involved in, IEA; IBA (5):
- GUCY2C (guanylate cyclase 2C)
- GUCY2D (guanylate cyclase 2D, retinal)
- GUCY2F (guanylate cyclase 2F, retinal)
- NPR1 (natriuretic peptide receptor 1)
- NPR2 (natriuretic peptide receptor 2)
